Organism: Homo sapiens
Source: Harmonizome dataset GO Biological Process Annotations 2023
Set type: biological process
Association: gene-biological process associations from curated gene annotations
Measurement: association by literature curation

Genes (18):
SFRP2 FOXF1 BMP7 MESP1 MEOX1 ZFP64 SOX4 GATA4 ISL1 BMP2 CRELD1 HMGA2 PKD2 TGFBR1 BMPR2 FGFR2 WNT11 BMP4

Gene list: mesenchyme development
The process whose specific outcome is the progression of a mesenchymal tissue over time, from its formation to the mature structure. A mesenchymal tissue is made up of loosely packed stellate cells. (Gene Ontology, GO_0060485)
Link: http://amigo.geneontology.org/amigo/term/GO_0060485
